# centrosomal corona (GO:0031592)

Organism: Mus musculus
Source: miEAA, GO Annotations indirect mature

microRNAs (4):
- mmu-miR-677-5p
- mmu-miR-205-5p
- mmu-miR-377-3p
- mmu-miR-9-5p
